Compound: CpCDPK1/TgCDPK1-IN-1
Species: Homo sapiens
Database: Probes & Drugs

Targets (9):
- ABL1 (ABL proto-oncogene 1, non-receptor tyrosine kinase): biochemical pActivity 7.12
- CDPK1: biochemical pActivity 8.3
- PIK3CA (phosphatidylinositol-4,5-bisphosphate 3-kinase catalytic subunit alpha): biochemical pActivity 5.32
- PIK3CB (phosphatidylinositol-4,5-bisphosphate 3-kinase catalytic subunit beta): biochemical pActivity 4.5
- PIK3CD (phosphatidylinositol-4,5-bisphosphate 3-kinase catalytic subunit delta): biochemical pActivity 5.92
- PIK3CG (phosphatidylinositol-4,5-bisphosphate 3-kinase catalytic subunit gamma): biochemical pActivity 5.35
- PRKDC (protein kinase, DNA-activated, catalytic subunit): biochemical pActivity 6.7
- PRKG1 (protein kinase cGMP-dependent 1): biochemical pActivity 8.3
- SRC (SRC proto-oncogene, non-receptor tyrosine kinase): biochemical pActivity 7.19
